# Kupffer cells, Liver

Organism: Homo sapiens
Source: singleCellBase
Tissue: Liver

Markers, PMID 31155493 (6):
- FLT1 (fms related receptor tyrosine kinase 1)
- ADGRE1 (adhesion G protein-coupled receptor E1)
- TLR4 (toll like receptor 4)
- GPBAR1 (G protein-coupled bile acid receptor 1)
- CD68 (CD68 molecule)
- CD14 (CD14 molecule)

Markers, PMID 32181701 (12):
- CD163 (CD163 molecule)
- CD74 (CD74 molecule)
- FGD2 (FYVE, RhoGEF and PH domain containing 2)
- HCLS1 (hematopoietic cell-specific Lyn substrate 1)
- IL18 (interleukin 18)
- LYN (LYN proto-oncogene, Src family tyrosine kinase)
- MAP3K8 (mitogen-activated protein kinase kinase kinase 8)
- MARCO (macrophage receptor with collagenous structure)
- MSR1 (macrophage scavenger receptor 1)
- MYO1F (myosin IF)
- STA1
- VSIG4 (V-set and immunoglobulin domain containing 4)

Papers: Modeling Steatohepatitis in Humans with Pluripotent Stem Cell-Derived Organoids | A Multi-Omics Approach to Liver Diseases:Integration of Single Nuclei Transcriptomics with Proteomics and HiCap Bulk Data in Human Liver
